Organism: Arabidopsis thaliana
Source: Gene Ontology annotations
Aspect: biological process
Evidence codes: IBA biological aspect of ancestor; IDA direct assay; IEA electronic annotation; IMP mutant phenotype; ISS sequence or structural similarity; TAS traceable author statement

Genes annotated directly (6):
- AAP4: acts upstream of or within, TAS PMID:7608199
- BAT1: involved in, IEA
- AAT1: involved in, IMP PMID:24895758; IBA
- AAP7: acts upstream of or within, ISS PMID:12244056
- SIAR1 (nodulin MtN21 /EamA-like transporter family protein): acts upstream of or within, IDA PMID:22312005
- AAP2: acts upstream of or within, IMP PMID:21075769

Genes annotated directly: involved in, IBA (8):
- CAT2
- CAT9
- CAT4
- CAT3
- CAT6
- CAT5
- CAT8
- CAT7

Further genes annotated to more specific terms (65):
- UMAMIT30 (nodulin MtN21 /EamA-like transporter family protein)
- AT5G02170
- UMAMIT11 (nodulin MtN21 /EamA-like transporter family protein)
- ANT1 (aromatic and neutral transporter 1)
- AUX1
- LHT7 (LYS/HIS transporter 7)
- AAP5
- LAX3 (uncharacterized protein)
- LCD1 (reticulata-like protein, putative (DUF3411))
- AT1G61270
- AT1G80510
- AT5G02180
- AT5G38820
- DIT2.1 (dicarboxylate transport 2.1)
- UMAMIT28 (nodulin MtN21 /EamA-like transporter family protein)
- MBAC1 (Mitochondrial substrate carrier family protein)
- GDU1 (glutamine dumper 1)
- ProT3 (proline transporter 3)
- AT4G20100 (PQ-loop repeat family protein / transmembrane family protein)
- UMAMIT14 (nodulin MtN21 /EamA-like transporter family protein)
- DiT2.2 (dicarboxylate transporter 2.2)
- AT2G39130
- LAX2 (uncharacterized protein)
- AAP1
- UMAMIT44 (nodulin MtN21 /EamA-like transporter family protein)
- AT5G41800
- ATOEP16-2 (Mitochondrial import inner membrane translocase subunit Tim17/Tim22/Tim23 family protein)
- PROT1 (proline transporter 1)
- AT4G38250
- AT1G25530
- AT3G01760
- AAP8
- AT2G40420
- AAP6
- AT3G09330
- BAC2 (Mitochondrial substrate carrier family protein)
- PUMP1 (plant uncoupling mitochondrial protein 1)
- AT1G67640
- RER1 (reticulata-related 1)
- AT1G47670
- AT5G15240
- AT1G48640
- AT3G30390
- LHT2 (lysine histidine transporter 2)
- AT1G08230
- AT5G40670 (PQ-loop repeat family protein / transmembrane family protein)
- AT1G71680
- AT3G56200
- AT2G42005
- BOU (Mitochondrial substrate carrier family protein)
- UMAMIT29 (nodulin MtN21 /EamA-like transporter family protein)
- AT2G33260 (Tryptophan/tyrosine permease)
- LAX1 (uncharacterized protein)
- UCP2 (uncoupling protein 2)
- OEP16-1 (outer plastid envelope protein 16-1)
- AT3G54830
- LHT1 (lysine histidine transporter 1)
- AAP3
- AT5G16740
- PROT2 (proline transporter 2)
- AT5G65990
- AT5G19500 (Tryptophan/tyrosine permease)
- AT3G09340
- AT2G41190
- AT3G28960

GO term: amino acid transport
The directed movement of amino acids, organic acids containing one or more amino substituents, into, out of or within a cell, or between cells, by means of some agent such as a transporter or pore.
Identifier: GO:0006865
Parent terms: is a transport
Child terms with annotated genes: amino acid transmembrane transport (75); acidic amino acid transport (18); basic amino acid transport (7); neutral amino acid transport (22); L-amino acid transport (35); gamma-aminobutyric acid transport (2); ornithine transport (5); tryptophan transport (1); amino acid import (4)
